# TMPOP2 (thymopoietin pseudogene 2)

Organism: Homo sapiens
Source: LncTarD

Negatively regulated targets (4):
- E6: Cervical cancer, ceRNA(miR-375), cell cycle(+);cell proliferation(+);p53 signaling pathway(+); PMID 30728257
- E-cadherin: Cervical cancer, cell cycle(+);cell proliferation(+);p53 signaling pathway(+); PMID 30728257
- E7: Cervical cancer, ceRNA(miR-139), cell cycle(+);cell proliferation(+);p53 signaling pathway(+); PMID 30728257
- CDH1 (cadherin 1): Cervical cancer, histone modification, cell invasion(+); PMID 25007342

Targets, other relation (1):
- EZH2 (enhancer of zeste 2 polycomb repressive complex 2 subunit): Cervical cancer, interact with protein, cell invasion(+); PMID 25007342
